Organism: Homo sapiens
Source: ChEA3 tissue library, upper GI
Content: genes co-expressed with the factor in samples of this tissue

Co-expressed genes (300):
RP11-147L13.7, RPL35P1, RPSAP27, IFITM9P, RP1-138B7.4, RPL7P58, CTC-512J14.1, RP11-348H3.5, PSMC1P3, HMGB1P10, KRT8P33, HLA-K, NAP1L4P3, EEF1DP3, GPR180, CEP152, POC5, METTL24, MNS1, NDC80, NOM1, FBXO43, RPS10P28, FANCC, RP11-339B9.1,
CCDC88B, DDX12P, AC073135.8, CICP6, MAPDA, BRD7P2, BLK, PCMTD1P2, RP11-44F21.4, RP11-396M11.1, CNTRL, TAF8, RP11-365D9.1, GPR82, SIDT1, RP3-405J10.5, ATP5PDP4, CCDC39, ZNF347, HLA-J, MYO6, SINHCAFP2, CENPM, WFDC3, METTL25B,
CLEC2L, DPY19L2P4, CCDC180, TTC16, H4C11, RPS26P31, HMGB1P45, AURKAP1, DDX55P1, RORC, IL21R, DRD1, FHAD1, PRR5L, TGIF2-RAB5IF, DCDC1, TRMT9B, ZNF66, ZFP30, TBX6, BCAS4, GLB1L3, AL356289.1, SLC38A9, TNFSF11,
CCDC191, RP11-339B21.8, RAX2, MED24, RPL7P12, ACTR3C, KIAA2012, FSTL4, RP11-392P7.1, HMGB1P3, C14orf180, RABL2A, XPC, SPEF2, DNAI3, RPL5P22, NHLRC4, AC004556.1, CFAP92, ERBB4, DLEU1, TRAIP, RP11-1072C15.1, KIF18A, PUS1,
CHCHD6, CEP290, DNAAF4, METRN, SAPCD1, CTC-232P5.4, RP11-313P13.4, ALMS1P1, NACAP5, MCUR1, WDR49, LINGO1, RFC3, CFAP299, PMS2P6, CFC1B, RP5-937E21.8, CCDC146, SPATA2P1, CAMK2A, RPS4XP19, FBXL13, OIP5, WFDC2, CFAP53,
RPL35P4, SLC6A8, CCDC181, MAGEE1, RP11-58E21.1, RP11-550C4.4, CFAP45, RPL26P19, SLC13A3, AC005534.6, ENO3, KCTD21, SPAG16, RP11-483G21.3, CCDC148, MRGBP, WDR70, ATP2C2, INGX, AC006978.6, CFAP263, ALG13, PDZD7, CFAP57, OVCH2,
RP11-543B16.1, CFAP36, ZNF114, AC005154.7, RP11-182N22.7, RP11-726G1.1, CROCC, VWA3B, RP11-646I6.3, RPS7P8, LSM11, ERLEC1, HSFY1, SUMO4, ANKRD11, C6, DMC1, AC006386.1, AC012005.1, MCUB, DIS3L2, METTL13, RP11-317B17.4, AC243687.1, NAP1L4P1,
TSPAN19, ELOCP19, ANKRD36, HSP90AB4P, RP11-546M4.1, CARHSP1, XX-CR54.1, HLA-DQB2, BAIAP3, AADACL2, RTKN2, PLA2G2D, BLACE, C4orf36, VNN1, SRL, DNAAF10, UCHL3, PKNOX1, FBXL8, PHTF2, CLCN2, CHN2, SELENOH, SLC25A41,
RP11-10D7.5, PPP6R2, LINC00933, USP49, LYN, RP11-371A22.1, SLC35D4, UPF2, FOXD2, RPEL1, ESPNP, GDF5, HROB, MPLKIP, SPCS1, SLC44A5, GTPBP3, IL40, OAZ3, SNX20, RP11-102M11.1, METTL2B, NMNAT1, TLCD2, H2AC20,
MEIG1, CCDC157, FTLP10, TRIP11, CRACR2B, FAM86EP, FANCM, BEND2, CREG2, HSD17B13, KIF21A, ZNF441, ABHD1, FBLN7, PPHLN1, PLA2G10, PAOX, OMA1, RSPH4A, ARHGEF9, UBE2Q2P6, GABPB2, TIAM2, OPA3, MATK,
RP11-480I12.9, CFAP251, KCTD9P4, RP11-206L10.8, VPS53, PLCH2, SPAG17, RP11-170M17.2, TECRL, NPHP1, MPV17L, ABHD3, CCDC125, DBF4B, GPC2, GAPVD1, PEX3, DNAJB13, ZNF670, FTCDNL1, OR4A14P, CYP1A2, AKAP8L, EEF1DP2, INSL6,
CHRNE, RP11-22B23.1, RPL7P41, RP11-111F16.2, RP11-402L1.12, ZRSR2, TYR, ZNF141, BARD1, KCP, CKAP2L, PISD, TNR, RPL32P3, SS18L2, AP000347.4, DNAJC27, LDHAL6CP, NASP, IK, MAP4K1, DHFR2, MBL1P, SUGT1, RP11-10O17.1

Transcription factor: ZSCAN5A (zinc finger and SCAN domain containing 5A)
